Organism: Homo sapiens
Source: GenCC gene-disease validity submissions

Genes (1):
- AGPS (alkylglycerone phosphate synthase): moderate (autosomal recessive, Ambry Genetics); strong (autosomal recessive, Labcorp Genetics (formerly Invitae)) PMID:9553082 PMID:10553003; definitive (autosomal recessive, Laboratory for Molecular Medicine); definitive (autosomal recessive, G2P) PMID:7807941 PMID:11152660; 3 more

Disease: rhizomelic chondrodysplasia punctata type 3
Identifier: MONDO:0010823
